# Inflammation of large intestine

Organism: Homo sapiens
Source: DisGeNET, all sources
Class: Disease or Syndrome

Score 0.1 to 0.3 (12):
- F13A1 (coagulation factor XIII A chain)
- F13B (coagulation factor XIII B chain)
- HLA-B (major histocompatibility complex, class I, B)
- HLA-DRB1 (major histocompatibility complex, class II, DR beta 1)
- ABCB1 (ATP binding cassette subfamily B member 1)
- WAS (WASP actin nucleation promoting factor)
- WIPF1 (WAS/WASL interacting protein family member 1)
- RIPK1 (receptor interacting serine/threonine kinase 1)
- ARPC1B (actin related protein 2/3 complex subunit 1B)
- CHEK2 (checkpoint kinase 2)
- IL21 (interleukin 21)
- IRGM (immunity related GTPase M)

UMLS: C0578878
